# renal osteodystrophy

Organism: Homo sapiens
Source: Rat Genome Database disease ontology annotations
Evidence codes: IAGP association of genotype and phenotype; IEP expression pattern

Decalcification of bone or abnormal bone development due to chronic KIDNEY DISEASES, in which 1,25-DIHYDROXYVITAMIN D3 synthesis by the kidneys is impaired, leading to reduced negative feedback on PARATHYROID HORMONE. The resulting SECONDARY HYPERPARATHYROIDISM eventually leads to bone disorders.

Genes annotated directly (2):
- CCN6 (cellular communication network factor 6): IAGP from ClinVar
- PTH (parathyroid hormone): IEP PMID:18480316

Identifier: DOID:13068
Synonyms: Chronic kidney disease-mineral and bone disorder; CKD-MBD; renal osteodystrophies; renal rickets
Parent terms: is a rickets; is a secondary hyperparathyroidism; is a kidney disease
